# Leber congenital amaurosis 11

Organism: Drosophila melanogaster
Source: Alliance of Genome Resources disease annotations
Evidence codes: IEA electronic annotation

A Leber congenital amaurosis that has material basis in mutation n the IMPDH1 gene on chromosome 7q31.3-q32.

Associated genes (1):
- ras (raspberry): implicated via orthology, IEA based on IMPDH1 (Hsa)

Identifier: DOID:0110216
Synonyms: LCA11
Parent terms: is a autosomal dominant disease; is a Leber congenital amaurosis
